# abnormal forehead morphology

Organism: Mus musculus
Source: Mouse Genome Informatics, Mammalian Phenotype annotations of single-gene genotypes

any structural anomaly of the part of the face above the eyes; in human anatomy, the forehead is the fore part of the head, an area of the head bounded by three features, two of the skull and one of the scalp; the top of the forehead is marked by the hairline, the edge of the area where hair on the scalp grows while the bottom of the forehead is marked by the supraorbital ridge, the bone feature of the skull above the eyes; the two sides of the forehead are marked by the temporal ridge, a bone feature that links the supraorbital ridge to the coronal suture line and beyond

Genes whose perturbation gives this phenotype (2):
- Gli3 (GLI-Kruppel family member GLI3): Gli3<Xt>/Gli3<Xt> PMID:6049666
- Hr (Hr, lysine demethylase and nuclear receptor corepressor): Hr<rh>/Hr<rh>

Further genes annotated to more specific terms (23):
Apaf1, Atr, Baz1b, Ccm2, Cdk2ap1, Col11a2, Col2a1, Cpap, Cycs, Fgf9, Kptn, Lhx2, Lrp2, Nedd4, Pgap1, pn, Pole4, Prickle1, Rb1, Rogdi, Snai2, Tmem53, Tpo

Identifier: MP:0030031
Parent terms: is a abnormal facial morphology
Child terms with annotated genes: abnormal forehead size (4); abnormal forehead shape (18); abnormal forehead skin morphology (1)
